protein-cysteine S-myristoyltransferase activity
Danio rerio, Gene Ontology annotations

Catalysis of the transfer of a myristoyl (systematic name, tetradecanoyl) group to a sulfur atom on a cysteine residue of a protein molecule in the reaction: tetradecanoyl-CoA + L-cysteinyl-[protein] = CoA + S-tetradecanoyl-L-cysteinyl-[protein].

Identifier: GO:0019705
Parent terms: is a myristoyltransferase activity; is a protein-cysteine S-acyltransferase activity
Aspect: molecular function
Evidence codes: IC inferred by curator; IEA electronic annotation; ISS sequence or structural similarity

Genes annotated directly (5):
- zdhhc17 (zDHHC palmitoyltransferase 17): enables, ISS; IEA
- zdhhc2 (zDHHC palmitoyltransferase 2): enables, ISS; IEA
- zdhhc20a (zDHHC palmitoyltransferase 20a): enables, ISS; IEA
- zdhhc3a (zDHHC palmitoyltransferase 3a): enables, IC PMID:28167757; IEA
- zdhhc7 (zDHHC palmitoyltransferase 7): enables, IC PMID:28167757; IEA
